Curated Gene Ontology annotations of one organism
Evidence codes: EXP inferred from experiment; IDA direct assay; IPI physical interaction; ISS sequence or structural similarity

chitin catabolic process (biological process, GO:0006032)
- deaA (Chitin disaccharide deacetylase): involved in, IDA PMID:16232910

nor-spermidine biosynthetic process (biological process, GO:0045312)
- nspC (Carboxynorspermidine/carboxyspermidine decarboxylase): involved in, IDA PMID:7812450; involved in, IDA PMID:1955861

spermidine biosynthetic process (biological process, GO:0008295)
- nspC: involved in, IDA PMID:1955861

cytoplasm (cellular component, GO:0005737)
- ntrB (Sensory histidine kinase/phosphatase NtrB): located in, ISS
- ntrC (DNA-binding transcriptional regulator NtrC): located in, ISS
- glnA (Glutamine synthetase): located in, ISS

plasma membrane (cellular component, GO:0005886)
- nhaB (Na(+)/H(+) antiporter NhaB): located in, EXP PMID:9518558

2 iron, 2 sulfur cluster binding (molecular function, GO:0051537)
- nqrF (Na(+)-translocating NADH-quinone reductase subunit F): enables, ISS

FAD binding (molecular function, GO:0071949)
- nqrF: enables, IDA PMID:9395325

FMN binding (molecular function, GO:0010181)
- nqrC (Na(+)-translocating NADH-quinone reductase subunit C): enables, IDA PMID:11163785
- nqrB (Na(+)-translocating NADH-quinone reductase subunit B): enables, IDA PMID:11163785

carboxy-lyase activity (molecular function, GO:0016831)
- nspC: enables, IDA PMID:7812450; enables, IDA PMID:1955861

chitin deacetylase activity (molecular function, GO:0004099)
- deaA: enables, IDA PMID:16232910

glutamine synthetase activity (molecular function, GO:0004356)
- glnA: enables, ISS

methionyl-tRNA formyltransferase activity (molecular function, GO:0004479)
- fmt (Methionyl-tRNA formyltransferase): enables, ISS

oxidoreductase activity, acting on NAD(P)H, quinone or similar compound as acceptor (molecular function, GO:0016655)
- nqrF: enables, IDA PMID:9490015
- nqrE (Na(+)-translocating NADH-quinone reductase subunit E): enables, IDA PMID:9490015
- nqrC: enables, IDA PMID:9490015
- nqrA (Na(+)-translocating NADH-quinone reductase subunit A): enables, IDA PMID:9490015
- nqrB: enables, IDA PMID:9490015
- nqrD (Na(+)-translocating NADH-quinone reductase subunit D): enables, IDA PMID:9490015

protein binding (molecular function, GO:0005515)
- pomA (Chemotaxis protein PomA): enables, IPI with UniProtKB:O06874 PMID:18326582; enables, IPI with UniProtKB:O06874 PMID:21642461; enables, IPI with UniProtKB:O06874 PMID:22343296
- pomB (PomB): enables, IPI with UniProtKB:O06873 PMID:18326582; enables, IPI with UniProtKB:O06873 PMID:21642461; enables, IPI with UniProtKB:O06873 PMID:22343296

protein histidine kinase activity (molecular function, GO:0004673)
- ntrB: enables, ISS

protein-N(PI)-phosphohistidine-sucrose phosphotransferase system transporter activity (molecular function, GO:0022878)
- scrA (PTS system sucrose-specific EIIBC component): enables, ISS

Organism: Vibrio alginolyticus
